# Excitatory Neural Signalling Through 5-HTR 6 and Serotonin

Organism: Homo sapiens
Source: SMPDB, Enrichment Map gene sets

Genes (8):
CREB1, ESR1, GNAS, GNB1, GNGT1, HTR6, PPP1CA, PRKACB

Identifier: SMP0000312
